# distal myopathy 3

Organism: Rattus norvegicus
Source: Alliance of Genome Resources disease annotations
Evidence codes: IEA electronic annotation

A distal myopathy that is characterized by adult onset of slowly progressive distal muscular weakness and atrophy affecting the upper and lower limbs, leading to difficulties using the hands and walking difficulties and that has significant linkage to 2 distinct regions on chromosomes 8p22-q11 and 12q13-q22 and that has material basis in heterozygous mutation in the HNRNPA1 gene on chromosome 12q13.

Associated genes (1):
- Hnrnpa1 (heterogeneous nuclear ribonucleoprotein A1): implicated via orthology, IEA based on HNRNPA1 (Hsa)

Identifier: DOID:0111189
Synonyms: distal muscular dystrophy 3; distal myopathy type 3; FINNISH UPPER LIMB-ONSET DISTAL MYOPATHY; MPD3
Parent terms: is a autosomal dominant disease; is a distal myopathy
